GOBP_CIRCADIAN_SLEEP_WAKE_CYCLE_NON_REM_SLEEP
Homo sapiens, MSigDB 2026.2.Hs, GO biological process

circadian sleep/wake cycle, non-REM sleep

Exact source: GO:0042748

Members (8):
ADORA1, CARTPT, GHRHR, GHRL, KCNA2, MTNR1B, PARP1, PTGER1
